# Abnormal adipose tissue morphology

Organism: Homo sapiens
Source: DisGeNET, all sources
Class: Anatomical Abnormality

Score 0.1 to 0.3 (6):
TYROBP VDR ALMS1 TREM2 PORCN ALG11

UMLS: C4021524
